hypoplastic or aplastic tibia with polydactyly
Rattus norvegicus, Rat Genome Database disease ontology annotations

A syndrome characterized by preaxial polydactyly of the hands and feet and hypoplasia or aplasia of the tibia that has material basis in heterozygous mutation in the SHH regulatory region (ZRS) located in intron 5 of the LMBR1 gene on chromosome 7q36.3.

Identifier: DOID:0111564
Synonyms: absence of tibia with polydactyly; absent tibia-polydactyly syndrome; hypoplasia of tibia with polydactyly; hypoplasia or aplasia of tibia with polydactyly; hypoplastic tibiae-postaxial polydactyly syndrome; polydactyly with absent tibia
Parent terms: is a autosomal dominant disease; is a polydactyly; is a syndrome; is a Ectromelia; is a Absence of Tibia
Evidence codes: ISO sequence orthology

Genes annotated directly (2):
- Shh (sonic hedgehog signaling molecule): ISO PMID:19847792
- Lmbr1 (limb development membrane protein 1): ISO from OMIM; ISO from ClinVar PMID:25741868
